Organism: Mus musculus
Source: Gene Ontology annotations
Aspect: biological process
Evidence codes: IDA direct assay; IEA electronic annotation; ISO sequence orthology

Genes annotated directly (2):
- Amigo1 (adhesion molecule with Ig like domain 1): involved in, ISO; IEA
- Epha4 (Eph receptor A4): involved in, IDA (occurs in cochlear ganglion; part of neuron projection guidance) PMID:12761826

Further genes annotated to more specific terms (25):
Arhgap35, Casp3, Casp6, Cdk5r1, Celsr3, Cnr1, Cntn2, Crtac1, Efna5, Epha3, Epha5, Ephb2, Ephb3, Fezf2, L1cam, Megf8, Ncam1, Ndn, Nrp1, Ptprz1, Rtn4, Sema3a, Sema5a, Tnfrsf21, Wnt5a

GO term: neuron projection fasciculation
The collection of neuronal projections into a bundle of rods, known as a fascicle.
Identifier: GO:0106030
Parent terms: is a neuron projection development
Child terms with annotated genes: axonal fasciculation (27)
